# sucrose degradation

Organism: Homo sapiens
Source: Biocyc, Enrichment Map gene sets

Genes (7):
- TKFC (triokinase and FMN cyclase)
- TPI1 (triosephosphate isomerase 1)
- ALDOC (aldolase, fructose-bisphosphate C)
- ALDOB (aldolase, fructose-bisphosphate B)
- SI (sucrase-isomaltase)
- ALDOA (aldolase, fructose-bisphosphate A)
- KHK (ketohexokinase)

Identifier: PWY66-373
